ZNF576 (Homo sapiens): relations recorded in MSigDB transcription factor motif sets

ZNF576 has its expression controlled by ATF2; ATF3; CREB1; GTF3A; JUN; NRF1.